Organism: Rattus norvegicus
Source: Rat Genome Database disease ontology annotations
Evidence codes: ISO sequence orthology

Genes annotated directly (1):
- Thrb (thyroid hormone receptor beta): ISO from CTD; ISO from OMIM; ISO from ClinVar PMID:12554782

Disease: selective pituitary thyroid hormone resistance
A hyperthyroidism characterized by mild to moderate hyperthyroidism, impaired pituitary response to thyroid hormone, elevated levels of thyroid hormone, and association with thyrotoxic features that has material basis in heterozygous mutation in the THRB gene on chromosome 3p24.2.
Identifier: DOID:0111374
Synonyms: familial hyperthyroidism due to inappropriate thyrotropin secretion; pituitary resistance to thyroid hormone; PRTH; selective pituitary resistance to thyroid hormone
Parent terms: is a autosomal dominant disease; is a hyperthyroidism
